GO term: Atg12-Atg5-Atg16 complex
Species: Danio rerio
Database: Gene Ontology annotations
Description: A protein complex required for the expansion of the autophagosomal membrane. In budding yeast, this complex consists of Atg12p, Atg5p and Atg16p.
Identifier: GO:0034274
Parent terms: is a transferase complex; part of cytoplasm
Aspect: cellular component
Evidence codes: IBA biological aspect of ancestor

Genes annotated directly (1):
- atg5 (ATG5 autophagy related 5 homolog (S. cerevisiae)): part of, IBA
